Gene-disease associations from all sources, text mining included, DisGeNET
Organism: Homo sapiens
Each line gives the genes, then the name.

MTHFD1 -> Deficiency of citrate(si)-synthase
DHFR -> Deficiency of dihydrofolate reductase
HSD17B4 -> Deficiency of enoyl-CoA hydratase
COX8A, LMAN1, MCFD2 -> Deficiency of factor V [labile]
COX8A, F8, F10 -> Deficiency of factor VII [stable]
F10 -> Deficiency of factor X [Stuart-Prower]
F5, KNG1 -> Deficiency of factor XII [Hageman]
KHK -> Deficiency of fructokinase
GPI, G6PD -> Deficiency of glucose-6-phosphate isomerase
PLPBP, SLC13A5 -> Deficiency of glutamate decarboxylase
GK, NR0B1, DMD -> Deficiency of glycerol kinase
G6PD, HK1 -> Deficiency of hexokinase (disorder)
TPO -> Deficiency of iodide peroxidase (disorder)
MPI, RPE65, EBP, HSD3B7 -> Deficiency of isomerase
GSTZ1, FAH -> Deficiency of maleylacetoacetate isomerase
MPI -> Deficiency of mannose-6-phosphate isomerase
PGK1, IMPDH1, PGK1P1 -> Deficiency of phosphoglycerate kinase
PSPH -> Deficiency of phosphoserine phosphatase
PEPD, CFTR -> Deficiency of prolidase
SHPK -> Deficiency of sedoheptulokinase
SUCLA2 -> Deficiency of succinate-CoA ligase
STS, GALNS, ARSG -> Deficiency of sulfatase
GSTM1, HPR, HPRT1 -> Deficiency of transferase
APOC2, APOC3, LPL -> Deficiency of triacylglycerol lipase
CYBA, CYBB -> Deficiency or absence of cytochrome b(-245)
FBP1 -> Deficiency, Hexosediphosphatase
FANCA, FANCC, FANCD2, FANCE -> Deficient excision of UV-induced pyrimidine dimers in DNA
GSN, MAPT, PRNP, RRM2B, RNASEH1 -> Deficit in phonologic short-term memory
TBX3 -> Deformed radius
CYP27B1, VDR, CYP2R1, SLC34A3 -> Deformed rib cage
DYM -> Deformed sella turcica
GDF5 -> Deformed tarsal bones
COL2A1 -> Deforming arthritis
MN1 -> Deformity of facial bone
PIP -> Deformity of toe
BDNF, HAPLN1, LIMK1, MAPT, KALRN -> Degeneration of spine
BGN, GATA5 -> Degenerative aortic valve disease
LSS -> Degenerative lumbar spinal stenosis
AMH -> Degenerative scoliosis
COL9A1, ERBB3 -> Degenerative vitreoretinopathy
